MP_ABNORMAL_AUTOPOD_ROTATION
Mus musculus, MSigDB 2026.2.Mm, Mammalian Phenotype Ontology

any anomaly in the rotational alignment of the autopods relative to the limbs

Exact source: MP:0014320

Members (6):
Rspo2, Gdap1, Atl1, Pbx4, Fmn1, Zic2
